BRCA1 (BRCA1 DNA repair associated) (part 2 of 4)
Homo sapiens, TFLink, small- and large-scale evidence

Targets, continued:
EGLN2, EGLN3, EGR1, EGR2, EGR3, EGR4, EHBP1, EHBP1L1, EHD1, EHD2, EHD3, EHD4, EHHADH, EHMT1, EHMT2, EI24, EID1, EID2, EID2B, EID3, EIF1, EIF1AD, EIF1AX, EIF1AY, EIF1B,
EIF2A, EIF2AK1, EIF2AK2, EIF2AK3, EIF2AK4, EIF2B1, EIF2B2, EIF2B3, EIF2B4, EIF2B5, EIF2D, EIF2S1, EIF2S2, EIF2S3, EIF3A, EIF3B, EIF3D, EIF3E, EIF3F, EIF3G, EIF3H, EIF3I, EIF3J, EIF3K, EIF3L,
EIF3M, EIF4A1, EIF4A2, EIF4A3, EIF4B, EIF4E, EIF4E2, EIF4EBP1, EIF4EBP2, EIF4EBP3, EIF4ENIF1, EIF4G1, EIF4G2, EIF4G3, EIF4H, EIF5, EIF5A, EIF5A2, EIF5B, EIF6, EIPR1, ELAC1, ELAC2, ELAPOR1, ELAPOR2,
ELAVL1, ELAVL2, ELAVL3, ELF1, ELF2, ELF4, ELFN2, ELK1, ELK3, ELK4, ELL, ELL2, ELL3, ELMO2, ELMO3, ELMOD1, ELMOD2, ELMOD3, ELOA, ELOB, ELOC, ELOF1, ELOVL1, ELOVL2, ELOVL4,
ELOVL5, ELOVL6, ELOVL7, ELP1, ELP2, ELP3, ELP4, ELP5, ELP6, EMC1, EMC10, EMC2, EMC3, EMC4, EMC6, EMC7, EMC8, EMC9, EMD, EME1, EME2, EMG1, EMID1, EMILIN1, EMILIN2,
EML1, EML2, EML3, EML4, EML5, EML6, EMP1, EMP2, EMP3, EMSY, ENAH, ENC1, ENDOD1, ENDOG, ENDOV, ENGASE, ENHO, ENKD1, ENKUR, ENO1, ENO2, ENO3, ENO4, ENOPH1, ENOSF1,
ENOX1, ENOX2, ENPP1, ENPP2, ENPP3, ENPP4, ENSA, ENTPD2, ENTPD4, ENTPD5, ENTPD6, ENTPD7, ENTR1, ENTREP3, ENY2, EOGT, EOLA1, EOLA2, EP300, EP400, EP400P1, EPB41, EPB41L1, EPB41L2, EPB41L4B,
EPB41L5, EPC1, EPC2, EPCAM, EPDR1, EPG5, EPGN, EPHA2, EPHA3, EPHA5, EPHB2, EPHB3, EPHB4, EPHX1, EPHX2, EPM2A, EPM2AIP1, EPN1, EPOP, EPOR, EPRS1, EPS15, EPS15L1, EPS8, EPS8L1,
ERAL1, ERAP1, ERBB2, ERBB3, ERBB4, ERBIN, ERC1, ERCC1, ERCC2, ERCC3, ERCC4, ERCC5, ERCC6, ERCC6L, ERCC6L2, ERCC8, EREG, ERF, ERG, ERG28, ERGIC1, ERGIC2, ERGIC3, ERH, ERI1,
ERI2, ERI3, ERICH1, ERICH6, ERLEC1, ERLIN1, ERLIN2, ERMARD, ERMP1, ERN1, ERO1A, ERO1B, ERP29, ERP44, ERRFI1, ERV3-1, ERVK3-1, ESCO1, ESCO2, ESD, ESF1, ESPL1, ESPN, ESR1, ESR2,
ESRP2, ESRRA, ESRRG, ESS2, ESYT1, ESYT2, ETAA1, ETF1, ETFA, ETFB, ETFBKMT, ETFDH, ETFRF1, ETNK1, ETNK2, ETS1, ETS2, ETV2, ETV3, ETV4, ETV5, ETV6, ETV7, EVA1A, EVA1B,
EVA1C, EVC2, EVI5, EVI5L, EVL, EVPLL, EWSR1, EXD1, EXD2, EXD3, EXO1, EXO5, EXOC1, EXOC2, EXOC3, EXOC3L1, EXOC3L4, EXOC4, EXOC5, EXOC6B, EXOC7, EXOC8, EXOG, EXOSC1, EXOSC10,
EXOSC2, EXOSC3, EXOSC4, EXOSC5, EXOSC6, EXOSC7, EXOSC8, EXOSC9, EXT1, EXT2, EXTL2, EXTL3, EYA1, EYA3, EYA4, EYS, EZH1, EZH2, EZR, F12, F2, F2R, F2RL1, F5, F8,
FA2H, FAABTP, FAAH, FAAH2, FAAP100, FAAP20, FAAP24, FABP5, FABP6, FADD, FADS1, FADS2, FADS3, FAF1, FAF2, FAH, FAHD1, FAHD2A, FAHD2B, FAIM, FAM110A, FAM111A, FAM114A1, FAM114A2, FAM117A,
FAM117B, FAM120A, FAM120AOS, FAM120B, FAM120C, FAM124A, FAM131A, FAM131C, FAM133A, FAM133B, FAM135A, FAM13A, FAM13B, FAM13C, FAM149B1, FAM151B, FAM156A, FAM161A, FAM161B, FAM162A, FAM167A, FAM168A, FAM168B, FAM169A, FAM171A1,
FAM171A2, FAM171B, FAM174A, FAM174C, FAM177A1, FAM182B, FAM184A, FAM185A, FAM187A, FAM193A, FAM193B, FAM199X, FAM204A, FAM20B, FAM20C, FAM216A, FAM217B, FAM218A, FAM219A, FAM219B, FAM220A, FAM221A, FAM222A, FAM222B, FAM227A,
FAM227B, FAM228B, FAM229B, FAM234A, FAM234B, FAM241A, FAM241B, FAM24B, FAM32A, FAM3A, FAM3C, FAM43A, FAM47E, FAM50A, FAM50B, FAM53A, FAM53B, FAM53C, FAM76A, FAM76B, FAM78B, FAM81A, FAM86B2, FAM86C1P, FAM89A,
FAM89B, FAM8A1, FAM91A1, FAM9B, FAN1, FANCA, FANCB, FANCC, FANCD2, FANCE, FANCG, FANCI, FANCL, FANCM, FANK1, FAR1, FARP1, FARP2, FARS2, FARSA, FARSB, FAS, FASN, FASTK, FASTKD1,
FASTKD2, FASTKD3, FASTKD4, FASTKD5, FAT1, FAT2, FAU, FAXDC2, FBF1, FBH1, FBL, FBLN1, FBLN2, FBLN7, FBN1, FBN2, FBRS, FBRSL1, FBXL12, FBXL13, FBXL14, FBXL15, FBXL16, FBXL17, FBXL18,
FBXL19, FBXL20, FBXL4, FBXL5, FBXL6, FBXL8, FBXL9P, FBXO11, FBXO15, FBXO16, FBXO17, FBXO2, FBXO21, FBXO22, FBXO24, FBXO25, FBXO27, FBXO28, FBXO30, FBXO31, FBXO32, FBXO33, FBXO34, FBXO36, FBXO38,
FBXO4, FBXO41, FBXO42, FBXO43, FBXO44, FBXO45, FBXO46, FBXO48, FBXO5, FBXO6, FBXO7, FBXO8, FBXO9, FBXW11, FBXW2, FBXW4, FBXW5, FBXW7, FBXW8, FBXW9, FCF1, FCGRT, FCHO2, FCHSD2, FCRL5,
FCRLA, FCSK, FDFT1, FDPS, FDX1, FDX2, FDXACB1, FDXR, FECH, FEM1A, FEM1B, FEN1, FER, FERMT1, FERMT2, FERRY3, FEZ2, FGD1, FGD2, FGD3, FGD4, FGD6, FGF11, FGF12, FGF18,
FGF22, FGF5, FGF7, FGF9, FGFR1, FGFR1OP2, FGGY, FH, FHIP1A, FHIP1B, FHIP2A, FHIP2B, FHIT, FHL2, FHL3, FHOD1, FIBCD1, FIBP, FICD, FIG4, FIGN, FIGNL1, FILIP1L, FIMP1, FIP1L1,
FIRRM, FIS1, FITM2, FIZ1, FJX1, FKBP10, FKBP14, FKBP15, FKBP1A, FKBP2, FKBP3, FKBP4, FKBP5, FKBP7, FKBP8, FKBP9, FKBPL, FKRP, FKTN, FLAD1, FLCN, FLII, FLNA, FLNB, FLNC,
FLOT1, FLRT2, FLRT3, FLT3LG, FLVCR1, FLYWCH1, FLYWCH2, FMC1, FMN2, FMNL2, FMNL3, FMO5, FMR1, FN3K, FN3KRP, FNBP1, FNBP1L, FNBP4, FNDC1, FNDC3A, FNDC3B, FNDC8, FNIP1, FNIP2, FNTA,
FNTB, FOCAD, FOLR3, FOS, FOSB, FOSL1, FOSL2, FOXA1, FOXA2, FOXA3, FOXC1, FOXC2, FOXD1, FOXF1, FOXH1, FOXJ2, FOXJ3, FOXK1, FOXK2, FOXM1, FOXN2, FOXN3, FOXO1, FOXO3, FOXO6,
FOXP1, FOXP2, FOXP4, FOXQ1, FOXRED1, FOXRED2, FPGS, FPGT, FPR2, FRA10AC1, FRAS1, FRAT1, FRAT2, FREM1, FRG1, FRMD3, FRMD4B, FRMD6, FRMD8, FRRS1, FRS2, FRS3, FRYL, FSAF1, FSCN1,
FSD1, FSD1L, FSIP1, FST, FSTL3, FSTL5, FTCD, FTCDNL1, FTH1, FTL, FTO, FTSJ1, FTSJ3, FUBP1, FUBP3, FUCA1, FUCA2, FUNDC1, FUNDC2, FUOM, FUS, FUT4, FUT5, FUT8, FUZ,
FXN, FXR2, FXYD3, FXYD5, FYCO1, FYN, FYRD1, FYTTD1, FZD1, FZD3, FZD4, FZD5, FZD6, FZD7, FZD8, FZD9, FZR1, G0S2, G2E3, G3BP1, G3BP2, G6PC3, G6PD, GAA, GAB1,
GAB2, GABARAP, GABARAPL1, GABBR1, GABPA, GABPB1, GABPB2, GABRB1, GABRQ, GAD1, GADD45A, GADD45B, GADD45GIP1, GAK, GALC, GALE, GALK1, GALK2, GALM, GALNS, GALNT1, GALNT10, GALNT11, GALNT12, GALNT13,
GALNT15, GALNT2, GALNT3, GALNT4, GALNT6, GALNT7, GALNT9, GALR2, GALT, GAMT, GAN, GANC, GAP43, GAPDH, GAPVD1, GAR1, GAREM1, GAREM2, GARIN5A, GARNL3, GARRE1, GARS1, GART, GAS2, GAS2L1,
GAS2L3, GAS7, GASK1B, GATA2, GATA3, GATAD1, GATAD2A, GATAD2B, GATB, GATC, GATD1, GATD3, GATD3B, GATM, GBA1, GBA2, GBE1, GBF1, GCA, GCAT, GCC1, GCC2, GCDH, GCFC2, GCH1,
GCHFR, GCLC, GCLM, GCN1, GCNT1, GCSH, GDAP1, GDAP2, GDE1, GDF11, GDF15, GDF5, GDF9, GDI2, GDPD1, GDPD5, GDPGP1, GEM, GEMIN2, GEMIN4, GEMIN5, GEMIN6, GEMIN7, GEMIN8, GEN1,
GET1, GET3, GET4, GFAP, GFER, GFI1, GFI1B, GFM1, GFM2, GFOD1, GFOD2, GFPT1, GFUS, GGA1, GGA2, GGA3, GGACT, GGCT, GGCX, GGH, GGNBP2, GGPS1, GGT7, GHITM, GHRHR,
GID4, GID8, GIGYF2, GIN1, GINS1, GINS2, GINS3, GINS4, GIPC1, GIPC2, GIPR, GIT1, GIT2, GJB3, GJC1, GK, GK5, GLA, GLB1, GLB1L, GLCCI1, GLCE, GLE1, GLG1, GLI1,
GLI2, GLI3, GLI4, GLIPR1, GLIPR1L1, GLIPR1L2, GLIPR2, GLIS3, GLMN, GLMP, GLO1, GLOD4, GLRB, GLRX2, GLRX3, GLRX5, GLS, GLS2, GLT8D1, GLT8D2, GLTP, GLUD1, GLUL, GLYATL1, GLYATL2,
GLYCTK, GLYR1, GM2A, GMCL1, GMDS, GMEB1, GMEB2, GMFB, GMFG, GMNN, GMPPA, GMPPB, GMPR2, GMPS, GNA11, GNA12, GNA13, GNAI1, GNAI2, GNAI3, GNAO1, GNAQ, GNAS, GNAT1, GNAZ,
GNB1, GNB1L, GNB2, GNB4, GNE, GNG10, GNG11, GNG2, GNG3, GNG4, GNG5, GNG7, GNL1, GNL2, GNL3, GNL3L, GNLY, GNPAT, GNPDA1, GNPDA2, GNPNAT1, GNPTAB, GNPTG, GNS, GOLGA1,
GOLGA2, GOLGA3, GOLGA4, GOLGA5, GOLGA6L9, GOLGA7, GOLGA8B, GOLGB1, GOLIM4, GOLM2, GOLPH3, GOLT1A, GOLT1B, GON4L, GON7, GOPC, GORAB, GORASP1, GORASP2, GOSR1, GOSR2, GOT1, GOT2, GPAA1, GPALPP1,
GPAM, GPANK1, GPAT3, GPAT4, GPATCH11, GPATCH2, GPATCH2L, GPATCH3, GPATCH4, GPATCH8, GPBP1, GPBP1L1, GPC1, GPCPD1, GPD1L, GPD2, GPER1, GPHN, GPHRA, GPHRB, GPI, GPKOW, GPLD1, GPN1, GPN2,
GPN3, GPR101, GPR107, GPR108, GPR137, GPR137B, GPR137C, GPR146, GPR156, GPR157, GPR158, GPR161, GPR162, GPR17, GPR176, GPR180, GPR19, GPR20, GPR21, GPR3, GPR37, GPR37L1, GPR39, GPR63, GPRASP3,
GPRC5A, GPRC5B, GPRC5C, GPRIN1, GPS1, GPS2, GPSM1, GPSM2, GPSM3, GPT2, GPX1, GPX4, GPX8, GRAMD1A, GRAMD1B, GRAMD1C, GRAMD2B, GRAMD4, GRB2, GRHL1, GRHL2, GRHL3, GRHPR, GRIFIN, GRIK4,
GRINA, GRIP1, GRIPAP1, GRK2, GRK4, GRK5, GRK6, GRK7, GRM8, GRN, GRPEL1, GRPEL2, GRSF1, GRWD1, GSAP, GSC, GSDMC, GSDMD, GSDME, GSE1, GSK3A, GSK3B, GSKIP, GSPT1, GSR,
GSS, GSTA4, GSTCD, GSTK1, GSTM3, GSTO1, GSTO2, GSTP1, GSTZ1, GTF2A1, GTF2A2, GTF2B, GTF2E1, GTF2E2, GTF2F1, GTF2F2, GTF2H1, GTF2H2C, GTF2H3, GTF2H4, GTF2H5, GTF2I, GTF2IRD1, GTF3A, GTF3C1,
GTF3C2, GTF3C3, GTF3C4, GTF3C5, GTF3C6, GTPBP1, GTPBP10, GTPBP2, GTPBP3, GTPBP4, GTPBP6, GTPBP8, GTSE1, GUCD1, GUF1, GUK1, GULP1, GUSB, GVQW3, GXYLT1, GXYLT2, GYG1, GYS1, GZF1, H1-0,
H1-10, H1-2, H1-3, H1-4, H2AC11, H2AC12, H2AC14, H2AC18, H2AC20, H2AC21, H2AC25, H2AC4, H2AC6, H2AC7, H2AJ, H2AX, H2AZ1, H2AZ2, H2BC11, H2BC12, H2BC13, H2BC14, H2BC15, H2BC17, H2BC18,
H2BC21, H2BC26, H2BC3, H2BC4, H2BC5, H2BC9, H3-3A, H3C1, H4C1, H6PD, HAAO, HABP4, HACD1, HACD2, HACD3, HACE1, HACL1, HACL2, HADH, HADHA, HADHB, HAGH, HAGHL, HAND2, HAP1,
HAPLN1, HAPSTR1, HARBI1, HARS1, HARS2, HAS2, HASPIN, HAT1, HAUS1, HAUS2, HAUS3, HAUS4, HAUS5, HAUS6, HAUS7, HAUS8, HAVCR2, HAX1, HBD, HBE1, HBEGF, HBG2, HBP1, HBS1L, HCCS,
HCFC1, HCFC1R1, HCFC2, HCN2, HCN3, HDAC1, HDAC10, HDAC11, HDAC2, HDAC3, HDAC4, HDAC5, HDAC6, HDAC7, HDAC8, HDAC9, HDDC2, HDDC3, HDGF, HDGFL2, HDGFL3, HDHD2, HDHD3, HDHD5, HDIP1,
HDLBP, HEATR1, HEATR3, HEATR5A, HEATR5B, HEATR6, HEBP1, HEBP2, HECA, HECTD1, HECTD2, HECTD3, HECTD4, HECW2, HEG1, HELB, HELLS, HELQ, HELZ, HEMK1, HEMK2, HEPHL1, HERC1, HERC3, HERC4,
HERC5, HERC6, HERPUD1, HERPUD2, HES1, HES4, HES6, HES7, HESX1, HEXA, HEXB, HEXD, HEXIM1, HEXIM2, HEY1, HEY2, HGH1, HGS, HGSNAT, HHAT, HHEX, HIBADH, HIBCH, HIC1, HID1,
HIF1A, HIF1AN, HIGD1A, HIGD2A, HIGD2B, HIKESHI, HILPDA, HINFP, HINT1, HINT2, HINT3, HIP1, HIP1R, HIPK1, HIPK2, HIPK3, HIRA, HIRIP3, HIVEP1, HIVEP2, HJURP, HJV, HK1, HK2, HLA-C,
HLA-DMA, HLA-DMB, HLA-DOA, HLCS, HLF, HLTF, HLX, HM13, HMBOX1, HMBS, HMCES, HMG20A, HMG20B, HMGA1, HMGA2, HMGB1, HMGB2, HMGB3, HMGCL, HMGCR, HMGCS1, HMGN1, HMGN2, HMGN3, HMGN4,
HMGN5, HMGXB3, HMGXB4, HMMR, HMOX1, HMOX2, HNF4G, HNRNPA0, HNRNPA1, HNRNPA2B1, HNRNPA3, HNRNPAB, HNRNPC, HNRNPD, HNRNPDL, HNRNPF, HNRNPH1, HNRNPH2, HNRNPH3, HNRNPK, HNRNPL, HNRNPLL, HNRNPM, HNRNPR, HNRNPU,
HNRNPUL1, HNRNPUL2, HNRNPUL2-BSCL2, HOMER1, HOMER2, HOMER3, HOMEZ, HOOK2, HOOK3, HOXA1, HOXA13, HOXA4, HOXA5, HOXA6, HOXB2, HOXC10, HOXC13, HOXC4, HOXC9, HOXD1, HOXD10, HOXD11, HOXD12, HOXD3, HOXD8,
HOXD9, HP1BP3, HPCAL1, HPF1, HPN, HPRT1, HPS1, HPS3, HPS4, HPS5, HPS6, HPSE, HRAS, HRCT1, HRH1, HRK, HROB, HS1BP3, HS2ST1, HS3ST3A1, HS3ST3B1, HSBP1, HSBP1L1, HSCB, HSD11B1L,
HSD11B2, HSD17B10, HSD17B11, HSD17B12, HSD17B14, HSD17B4, HSD17B6, HSD3B7, HSDL1, HSDL2, HSF1, HSF2, HSF2BP, HSP90AA1, HSP90AB1, HSP90B1, HSPA12A, HSPA13, HSPA14, HSPA1A, HSPA1B, HSPA2, HSPA4, HSPA4L, HSPA5,
HSPA6, HSPA8, HSPA9, HSPB1, HSPB6, HSPB8, HSPB9, HSPBAP1, HSPBP1, HSPD1, HSPE1, HSPE1-MOB4, HSPG2, HSPH1, HTATSF1, HTD2, HTR5A, HTR6, HTR7, HTRA1, HTRA2, HTT, HUS1, HUWE1, HYAL2,
HYAL3, HYCC1, HYCC2, HYLS1, HYOU1, HYPK, IAH1, IARS1, IARS2, IBA57, IBTK, ICA1L, ICAM1, ICAM3, ICAM4, ICE1, ICE2, ICMT, ID1, ID2, ID3, ID4, IDE, IDH1, IDH2,
IDH3A, IDH3B, IDH3G, IDI1, IDNK, IDUA, IER2, IER3, IER3IP1, IER5, IER5L, IFFO2, IFI16, IFI27L1, IFI35, IFI6, IFIT1, IFIT5, IFITM2, IFNA1, IFNAR1, IFNAR2, IFNGR1, IFRD1, IFRD2,
IFT122, IFT140, IFT172, IFT20, IFT22, IFT25, IFT27, IFT38, IFT43, IFT46, IFT52, IFT54, IFT56, IFT57, IFT70A, IFT70B, IFT74, IFT80, IFT81, IFTAP, IGBP1, IGDCC4, IGF1, IGF1R, IGF2BP1,
IGF2BP2, IGF2BP3, IGF2R, IGFBP1, IGFBP3, IGFBP6, IGFLR1, IGHMBP2, IGHV3-16, IGLV1-40, IGLV3-22, IGLV6-57, IGSF11, IGSF3, IGSF8, IGSF9, IK, IKBKB, IKBKG, IKZF2, IKZF4, IKZF5, IL11RA, IL12A, IL12B,
IL13RA1, IL15RA, IL17D, IL17RA, IL17RB, IL17RC, IL17RD, IL18R1, IL19, IL1R1, IL1RAP, IL20RA, IL20RB, IL21R, IL22RA2, IL23A, IL24, IL32, IL3RA, IL4I1, IL4R, IL5, IL5RA, IL6, IL6R,
IL6ST, IL7, ILF2, ILF3, ILK, ILKAP, ILRUN, IMMP1L, IMMP2L, IMMT, IMP3, IMP4, IMPA1, IMPA2, IMPACT, IMPDH1, IMPDH2, INAFM1, INAFM2, INAVA, INCA1, INCENP, INF2, ING1, ING2,
ING3, ING4, ING5, INHBA, INIP, INKA1, INKA2, INO80, INO80B, INO80B-WBP1, INO80C, INO80E, INPP1, INPP4A, INPP4B, INPP5A, INPP5B, INPP5E, INPP5F, INPP5K, INPPL1, INSIG1, INSIG2, INSR, INTS1,
INTS10, INTS11, INTS12, INTS13, INTS14, INTS15, INTS2, INTS3, INTS4, INTS5, INTS6, INTS7, INTS8, INTS9, INVS, IP6K1, IP6K2, IPMK, IPO11, IPO13, IPO4, IPO5, IPO7, IPO8, IPO9,
IPPK, IQANK1, IQCB1, IQCC, IQCE, IQCH, IQCK, IQCN, IQGAP1, IQGAP2, IQGAP3, IQSEC1, IRAK1, IRAK1BP1, IRAK2, IRAK4, IREB2, IRF1, IRF2, IRF2BP1, IRF2BP2, IRF2BPL, IRF3, IRF6, IRF7,
IRF9, IRGQ, IRS1, IRS2, IRX3, IRX4, IRX5, ISCA1, ISCA2, ISCU, ISG15, ISG20, ISG20L2, ISL2, ISLR2, ISOC1, ISOC2, IST1, ISY1, ITCH, ITFG1, ITFG2, ITGA10, ITGA2, ITGA3,
ITGA4, ITGA5, ITGA7, ITGA8, ITGAE, ITGAM, ITGAV, ITGB1, ITGB1BP1, ITGB2, ITGB3BP, ITGB4, ITGB5, ITGB7, ITGB8, ITK, ITM2B, ITM2C, ITPK1, ITPKA, ITPKB, ITPKC, ITPR1, ITPR2, ITPR3,
ITPRID2, ITPRIP, ITPRIPL1, ITPRIPL2, ITSN1, ITSN2, IVD, IVL, IVNS1ABP, IWS1, IZUMO1, IZUMO4, JADE1, JADE2, JADE3, JAG1, JAGN1, JAK1, JAK2, JAKMIP1, JAM3, JARID2, JAZF1, JCAD, JKAMP,
JMJD1C, JMJD4, JMJD6, JMJD8, JMY, JOSD1, JOSD2, JPH2, JPT1, JPT2, JRK, JRKL, JSRP1, JTB, JUNB, JUND, JUP, KANK1, KANK2, KANK3, KANSL1, KANSL1L, KANSL2, KANSL3, KANTR,
KARS1, KAT14, KAT2A, KAT2B, KAT5, KAT6A, KAT6B, KAT7, KAT8, KATNA1, KATNAL2, KATNB1, KATNBL1, KATNIP, KAZALD1, KAZN, KBTBD11, KBTBD2, KBTBD3, KBTBD4, KBTBD6, KBTBD7, KBTBD8, KCMF1, KCNA4,
KCNAB2, KCNAB3, KCNB1, KCNC3, KCNC4, KCNE1, KCNG1, KCNG3, KCNH1, KCNH2, KCNH3, KCNH4, KCNH5, KCNH6, KCNH7, KCNH8, KCNIP2, KCNIP3, KCNJ11, KCNJ4, KCNK1, KCNK15, KCNK2, KCNK5, KCNMA1,
KCNMB4, KCNQ5, KCP, KCTD1, KCTD10, KCTD11, KCTD12, KCTD13, KCTD14, KCTD15, KCTD16, KCTD17, KCTD18, KCTD19, KCTD2, KCTD20, KCTD21, KCTD3, KCTD4, KCTD5, KCTD6, KCTD7, KCTD9, KDELR1, KDELR2,
KDELR3, KDF1, KDM1A, KDM1B, KDM2A, KDM2B, KDM3A, KDM3B, KDM4A, KDM4B, KDM4C, KDM4D, KDM5A, KDM5B, KDM5C, KDM6A, KDM6B, KDM7A, KDM8, KDSR, KEAP1, KGD4, KHDC1, KHDC4, KHDRBS1,
KHK, KHNYN, KHSRP, KIAA0232, KIAA0319, KIAA0319L, KIAA0513, KIAA0586, KIAA0753, KIAA0825, KIAA0930, KIAA1143, KIAA1191, KIAA1328, KIAA1549, KIAA1586, KIAA1671, KIAA1958, KIAA2013, KICS2, KIDINS220, KIF11, KIF14, KIF15, KIF16B,
KIF18A, KIF18B, KIF1B, KIF1C, KIF20A, KIF20B, KIF21A, KIF21B, KIF22, KIF23, KIF26A, KIF27, KIF2A, KIF2C, KIF3A, KIF3B, KIF4A, KIF5B, KIF6, KIF7, KIF9, KIFAP3, KIFBP, KIFC1, KIFC2,
KIFC3, KIN, KIRREL1, KIRREL3, KIT, KITLG, KIZ, KLC1, KLC2, KLC4, KLF10, KLF11, KLF13, KLF16, KLF2, KLF3, KLF4, KLF5, KLF6, KLF7, KLHDC1, KLHDC10, KLHDC2, KLHDC3, KLHDC4,
KLHDC8B, KLHDC9, KLHL10, KLHL11, KLHL12, KLHL17, KLHL18, KLHL20, KLHL21, KLHL22, KLHL23, KLHL24, KLHL26, KLHL27, KLHL28, KLHL30, KLHL35, KLHL38, KLHL42, KLHL7, KLHL8, KLHL9, KLK2, KLLN, KLRG1,
KLRK1, KMT2A, KMT2B, KMT2C, KMT2D, KMT2E, KMT5A, KMT5B, KMT5C, KNL1, KNOP1, KNSTRN, KNTC1, KPNA1, KPNA2, KPNA3, KPNA4, KPNA5, KPNA6, KPNA7, KPNB1, KPTN, KRABD2, KRABD4, KRAS,
KRCC1, KREMEN1, KREMEN2, KRI1, KRIT1, KRR1, KRT17, KRT18, KRT5, KRT7, KRT78, KRT8, KRT80, KRT86, KRTCAP2, KRTDAP, KSR1, KSR2, KTI12, KTN1, KXD1, KYAT1, KYAT3, L2HGDH, L3HYPDH,
L3MBTL1, L3MBTL2, L3MBTL3, L3MBTL4, LACC1, LACTB, LACTB2, LAD1, LAGE3, LAIR1, LAMA2, LAMA3, LAMA5, LAMB1, LAMB2, LAMB3, LAMB4, LAMC1, LAMC2, LAMP1, LAMP3, LAMTOR1, LAMTOR2, LAMTOR3, LAMTOR4,
LAMTOR5, LANCL1, LANCL2, LAP3, LAPTM4A, LAPTM4B, LAPTM5, LARGE1, LARP1, LARP1B, LARP4, LARP4B, LARP6, LARP7, LARS1, LARS2, LAS1L, LASP1, LATS1, LATS2, LAX1, LAYN, LBHD1, LBR, LBX2,
LCA5, LCA5L, LCAT, LCLAT1, LCMT1, LCMT2, LCN8, LCOR, LCORL, LCP1, LDAH, LDB1, LDB2, LDB3, LDHA, LDHB, LDLR, LDLRAD3, LEF1, LEKR1, LEMD2, LEMD3, LENG1, LENG8, LEO1,
LEPROTL1, LETM1, LETM2, LETMD1, LFNG, LGALS1, LGALS3, LGALS3BP, LGALS8, LGI4, LGMN, LGR4, LGR6, LHFPL1, LHPP, LHX2, LHX6, LHX9, LIAS, LIAT1, LIFR, LIG1, LIG3, LIG4, LIMA1,
LIMCH1, LIMD1, LIMK1, LIMK2, LIMS1, LIN28A, LIN37, LIN52, LIN54, LIN7B, LIN7C, LIN9, LINC02693, LINGO1, LINS1, LIPA, LIPE, LIPN, LIPT1, LIPT2, LIX1L, LLGL1, LLGL2, LLPH, LMAN1,
LMAN1L, LMAN2, LMAN2L, LMBR1, LMBR1L, LMBRD1, LMBRD2, LMF1, LMF2, LMLN, LMNA, LMNB1, LMNB2, LMNTD1, LMO1, LMO4, LMO7, LMTK1, LMTK2, LMTK3, LMX1B, LNP1, LNPEP, LNPK, LNX1,
LNX2, LOC102723971, LOC102724594, LOC112694756, LOC441493, LOC645967, LOC730098, LONP1, LONP2, LONRF1, LONRF3, LOX, LOXL1, LOXL3, LPAR1, LPAR6, LPCAT1, LPCAT2, LPCAT3, LPCAT4, LPGAT1, LPIN1, LPIN2, LPIN3, LPP,
LPXN, LRATD1, LRATD2, LRBA, LRCH1, LRCH3, LRCH4, LRFN4, LRGUK, LRIF1, LRIG1, LRIG2, LRIG3, LRMDA, LRP1, LRP10, LRP11, LRP12, LRP2, LRP2BP, LRP3, LRP4, LRP5, LRP6, LRP8,
LRPAP1, LRPPRC, LRR1, LRRC1, LRRC14, LRRC20, LRRC23, LRRC24, LRRC27, LRRC28, LRRC36, LRRC37A3, LRRC37B, LRRC40, LRRC41, LRRC42, LRRC45, LRRC46, LRRC47, LRRC49, LRRC57, LRRC58, LRRC59, LRRC61, LRRC63,
LRRC71, LRRC74B, LRRC75A, LRRC75B, LRRC8A, LRRC8B, LRRC8C, LRRC8D, LRRCC1, LRRFIP1, LRRFIP2, LRRIQ1, LRRIQ3, LRRK1, LRRK2, LRRTM3, LRSAM1, LRTOMT, LRWD1, LSG1, LSM1, LSM10, LSM11, LSM12, LSM14A,
LSM14B, LSM2, LSM3, LSM4, LSM5, LSM6, LSM7, LSM8, LSP1, LSR, LSS, LTA4H, LTAP1, LTB4R, LTBP1, LTBP2, LTBP3, LTBP4, LTN1, LTO1, LTV1, LUC7L, LUC7L2, LUC7L3, LUM,
LUZP1, LXN, LY6D, LY6E, LY6K, LYAR, LYL1, LYN, LYPD5, LYPD6, LYPD6B, LYPLA1, LYPLA2, LYPLAL1, LYRM1, LYRM2, LYRM4, LYRM7, LYRM9, LYSET, LYSMD1, LYSMD2, LYSMD3, LYSMD4, LYST,
LZIC, LZTFL1, LZTR1, LZTS2, LZTS3, M6PR, MACF1, MACIR, MACO1, MACROD1, MACROD2, MACROH2A1, MAD1L1, MAD2L1, MAD2L1BP, MAD2L2, MADCAM1, MADD, MAEA, MAF, MAF1, MAFA, MAFB, MAFF, MAFG,
MAFK, MAGEB2, MAGEC1, MAGED1, MAGED2, MAGEF1, MAGEH1, MAGI1, MAGI3, MAGIX, MAGOH, MAGOHB, MAGT1, MAIP1, MAK16, MALSU1, MALT1, MAMDC4, MAML1, MAML2, MAML3, MAMLD1, MAMSTR, MAN1A1, MAN1A2,
MAN1B1, MAN1C1, MAN2A1, MAN2A2, MAN2B2, MAN2C1, MANBA, MANBAL, MANEAL, MANF, MAOA, MAP1A, MAP1LC3A, MAP1LC3B, MAP1S, MAP2, MAP2K1, MAP2K2, MAP2K3, MAP2K4, MAP2K5, MAP2K6, MAP2K7, MAP3K1, MAP3K10,
MAP3K11, MAP3K12, MAP3K13, MAP3K14, MAP3K15, MAP3K2, MAP3K20, MAP3K3, MAP3K4, MAP3K5, MAP3K6, MAP3K7, MAP3K8, MAP3K9, MAP4, MAP4K1, MAP4K2, MAP4K3, MAP4K4, MAP4K5, MAP7, MAP7D1, MAP7D2, MAP9, MAPDA,
MAPK1, MAPK10, MAPK12, MAPK14, MAPK1IP1L, MAPK3, MAPK6, MAPK7, MAPK8, MAPK8IP3, MAPK9, MAPKAP1, MAPKAPK5, MAPKBP1, MAPRE1, MAPRE2, MAPRE3, MAPT, MARCHF10, MARCHF2, MARCHF3, MARCHF4, MARCHF5, MARCHF6, MARCHF7,
MARCHF8, MARCHF9, MARCKSL1, MARCOL, MARF1, MARK1, MARK2, MARK3, MARK4, MARS1, MARS2, MARVELD1, MARVELD2, MASP1, MASP2, MAST1, MAST2, MAST4, MASTL, MAT1A, MAT2A, MAT2B, MATCAP1, MATCAP2, MATN1,
MATR3, MAU2, MAVS, MAX, MAZ, MBD1, MBD2, MBD3, MBD3L1, MBD4, MBD5, MBD6, MBIP, MBLAC2, MBNL1, MBNL3, MBOAT1, MBOAT2, MBOAT7, MBTD1, MBTPS1, MBTPS2, MC5R, MCAT, MCC,
MCCC1, MCCC2, MCEE, MCF2L, MCFD2, MCIDAS, MCL1, MCM10, MCM2, MCM3, MCM3AP, MCM4, MCM5, MCM6, MCM7, MCM8, MCM9, MCMBP, MCOLN1, MCOLN2, MCPH1, MCRIP1, MCRIP2, MCRS1, MCTP2,
MCTS1, MCUB, MCUR1, MDC1, MDFIC, MDGA1, MDH1, MDH1B, MDH2, MDM2, MDM4, MDN1, MDP1, ME1, ME2, ME3, MEA1, MEAF6, MEAK7, MECOM, MECP2, MECR, MED1, MED10, MED11,
MED12, MED12L, MED13, MED13L, MED14, MED15, MED16, MED17, MED18, MED19, MED20, MED21, MED22, MED23, MED24, MED25, MED26, MED27, MED28, MED29, MED30, MED31, MED4, MED6, MED7,
MED8, MED9, MEF2A, MEF2B, MEF2C, MEF2D, MEFV, MEGF8, MEGF9, MEI1, MEIG1, MEIOSIN, MEIS1, MEIS2, MELK, MELTF, MEMO1, MEN1, MEPCE, MERTK, MESD, MEST, MET, METAP1, METAP1D,
METAP2, METRN, METRNL, METTL1, METTL13, METTL14, METTL15, METTL16, METTL17, METTL18, METTL21A, METTL22, METTL23, METTL25, METTL25B, METTL26, METTL2A, METTL2B, METTL3, METTL4, METTL5, METTL6, METTL8, METTL9, MEX3A,
MEX3B, MEX3C, MEX3D, MFAP1, MFAP2, MFAP3, MFAP3L, MFAP4, MFAP5, MFF, MFGE8, MFHAS1, MFN1, MFN2, MFNG, MFSD1, MFSD11, MFSD12, MFSD2A, MFSD8, MGA, MGAT1, MGAT2, MGAT4B, MGAT5B,
MGLL, MGME1, MGP, MGRN1, MGST1, MGST3, MIA2, MIA3, MIB1, MIB2, MICAL1, MICAL2, MICAL3, MICALL1, MICALL2, MICOS10, MICOS10-NBL1, MICOS13, MICU1, MICU2, MICU3, MID1, MID1IP1, MIDEAS, MIDN,
MIEF1, MIEF2, MIEN1, MIER1, MIER2, MIF, MIF4GD, MIGA1, MIGA2, MIIP, MIMS1, MINDY1, MINDY2, MINDY3, MINDY4, MINK1, MINPP1, MIOS, MIPEP, MIPOL1, MIR1915HG, MIR9-1HG, MIS12, MIS18A, MIS18BP1,
MISFA, MISO1, MITD1, MITF, MIX23, MKKS, MKLN1, MKNK1, MKNK2, MKRN1, MKRN2, MKRN3, MKS1, MLEC, MLF1, MLF2, MLH1, MLH3, MLKL, MLLT1, MLLT10, MLLT3, MLLT6, MLPH, MLST8,
MLX, MLXIP, MLYCD, MMAB, MMACHC, MMADHC, MMD, MMP11, MMP14, MMP15, MMP16, MMP17, MMP19, MMP2, MMP24OS, MMP7, MMRN2, MMS19, MMS22L, MMUT, MNAT1, MND1, MNS1, MNT, MNX1,
MOAP1, MOB1A, MOB1B, MOB3A, MOB3B, MOB3C, MOB4, MOCOS, MOCS2, MOCS3, MOGS, MOK, MON1A, MON1B, MON2, MORC2, MORC3, MORF4L1, MORF4L2, MORN1, MORN2, MORN4, MORN5, MOSMO, MOSPD2,
MOSPD3, MOV10L1, MPC1, MPC2, MPDU1, MPG, MPHOSPH10, MPHOSPH6, MPHOSPH8, MPHOSPH9, MPI, MPLKIP, MPND, MPP1, MPP4, MPPE1, MPRIP, MPST, MPV17, MPV17L2, MPZL1, MPZL3, MR1, MRAS, MRE11,
MREG, MRFAP1, MRFAP1L1, MRGBP, MRI1, MRM1, MRM2, MRM3, MRNIP, MRO, MROH1, MROH5, MROH6, MROH8, MRPL1, MRPL10, MRPL11, MRPL12, MRPL13, MRPL14, MRPL15, MRPL16, MRPL17, MRPL18, MRPL19,
MRPL2, MRPL20, MRPL21, MRPL22, MRPL24, MRPL27, MRPL28, MRPL3, MRPL30, MRPL32, MRPL33, MRPL34, MRPL35, MRPL36, MRPL37, MRPL38, MRPL39, MRPL4, MRPL40, MRPL42, MRPL43, MRPL44, MRPL45, MRPL46, MRPL47,
MRPL48, MRPL49, MRPL50, MRPL51, MRPL52, MRPL53, MRPL54, MRPL55, MRPL57, MRPL58, MRPL9, MRPS10, MRPS11, MRPS12, MRPS14, MRPS15, MRPS16, MRPS17, MRPS18A, MRPS18B, MRPS18C, MRPS2, MRPS21, MRPS22, MRPS23,
MRPS24, MRPS25, MRPS26, MRPS27, MRPS28, MRPS30, MRPS31, MRPS33, MRPS34, MRPS35, MRPS5, MRPS6, MRPS7, MRPS9, MRRF, MRS2, MRTFA, MRTFB, MRTO4, MS4A13, MSANTD2, MSANTD3, MSANTD4, MSC, MSH2,
MSH3, MSH4, MSH5, MSH6, MSI2, MSL1, MSL2, MSL3, MSMO1, MSN, MSRA, MSRB1, MSRB2, MST1, MSTO1, MSX1, MT-CO1, MT-CYB, MT-ND6, MT1E, MT2A, MTA1, MTA2, MTA3, MTAP,
MTARC2, MTBP, MTCH1, MTCH2, MTCL1, MTCL2, MTCP1, MTDH, MTERF1, MTERF2, MTERF3, MTERF4, MTF1, MTF2, MTFMT, MTFP1, MTFR1, MTFR1L, MTFR2, MTG1, MTG2, MTHFD1, MTHFD1L, MTHFD2, MTHFD2L,
MTHFR, MTHFS, MTHFSD, MTIF2, MTIF3, MTLN, MTM1, MTMR10, MTMR12, MTMR14, MTMR2, MTMR3, MTMR4, MTMR8, MTMR9, MTNAP1, MTO1, MTOR, MTPAP, MTPN, MTR, MTRES1, MTREX, MTRF1, MTRF1L
